# clathrin-cargo adaptor activity

Organism: Canis lupus familiaris
Source: Gene Ontology annotations
Aspect: molecular function
Evidence codes: IBA biological aspect of ancestor; IEA electronic annotation

Bringing together a cargo protein with clathrin, responsible for the formation of endocytic vesicles.

Genes annotated directly (4):
- AP2M1 (adaptor related protein complex 2 subunit mu 1): contributes to, IEA | enables, IBA
- AP2B1 (adaptor related protein complex 2 subunit beta 1): contributes to, IEA
- AP2A1 (adaptor related protein complex 2 subunit alpha 1): contributes to, IEA | enables, IEA; IBA
- AP1M2 (adaptor related protein complex 1 subunit mu 2): enables, IBA; IEA

Genes annotated directly: enables, IEA (8):
- AP1S1 (adaptor related protein complex 1 subunit sigma 1)
- AP1S2 (adaptor related protein complex 1 subunit sigma 2)
- AP2A2 (adaptor related protein complex 2 subunit alpha 2)
- DAB2 (DAB adaptor protein 2)
- HIP1 (huntingtin interacting protein 1)
- HIP1R (huntingtin interacting protein 1 related)
- LDLRAP1 (low density lipoprotein receptor adaptor protein 1)
- LOC119868747 (AP-1 complex subunit sigma-2-like)

Genes annotated directly: enables, IBA (5):
AP1G2, AP3M1, AP3M2, AP4M1, STON1

Identifier: GO:0035615
Synonyms: clathrin adaptor activity; clathrin-associated adaptor activity
Parent terms: is a cargo adaptor activity
